Cell type: Stem cells, Ovary
Species: Drosophila melanogaster
Database: singleCellBase
Subtypes: Follicular stem cells and progenitors
Papers: A single-cell atlas of the developingDrosophilaovary identifies folliclestem cell progenitors
Tissue: Ovary

Markers, PMID 31919193 (2):
tj bond
